Phenotype: Aplasia/Hypoplasia of the clavicles
Species: Homo sapiens
Database: Human Phenotype Ontology gene annotations
Description: Absence or underdevelopment of the clavicles (collar bones).
Identifier: HP:0006710
Synonyms: Absent/small collarbone; Absent/underdeveloped collarbone
Parent terms: is a Abnormal clavicle morphology; is a Aplasia/Hypoplasia involving bones of the thorax
Child terms with annotated genes: Short clavicles (37); Congenital pseudoarthrosis of the clavicle (6); Midclavicular aplasia (1); Aplastic clavicle (19)

Genes with this phenotype in their diseases (4):
- LMNA (lamin A/C): Restrictive dermopathy (ORPHA:1662, very frequent); Mandibuloacral dysplasia with type A lipodystrophy (ORPHA:90153, very frequent)
- ZMPSTE24 (zinc metallopeptidase STE24): Restrictive dermopathy (ORPHA:1662, very frequent); Mandibuloacral dysplasia with type B lipodystrophy (ORPHA:90154, very frequent)
- VAC14 (VAC14 component of PIKFYVE complex): Yunis-Varon syndrome (ORPHA:3472, frequent)
- FIG4 (FIG4 phosphoinositide 5-phosphatase): Yunis-Varon syndrome (ORPHA:3472, frequent)

Further genes annotated to more specific terms (51):
TBX5 CDC45 RUNX2 PTH1R PTDSS1 BMPR1A CDC42BPB DCHS1 EFNB1 CDT1 TBX3 PTEN PIGL RNU4ATAC ALX4 BGN FAT4 DYNC2LI1 CBFB SLC6A11 LEMD2 HOXD13 ORC6 FBXL3 ORC4
CHD4 WNT7A RNU12 NSDHL CDC6 ORC1 CTSK RSPO2 TRIP11 TWIST1 NAA10 BCOR FLNA ATP7A IDUA SLC6A1 GMNN SALL4 SRCAP XYLT1 B4GALT7 MSX2 FGFR2 SCARF2 PORCN
KIAA0586
